NONMMUG038992
Mus musculus, miEAA, NPInter mature

microRNAs (3):
mmu-miR-181b-5p mmu-miR-181d-5p mmu-miR-433-3p
